# glycine hydroxymethyltransferase activity

Organism: Caenorhabditis elegans
Source: Gene Ontology annotations
Aspect: molecular function
Evidence codes: IBA biological aspect of ancestor; IEA electronic annotation; TAS traceable author statement

Catalysis of the reaction: (6R)-5,10-methylene-5,6,7,8-tetrahydrofolate + glycine + H2O = (6S)-5,6,7,8-tetrahydrofolate + L-serine.

Genes annotated directly (1):
- mel-32 (Serine hydroxymethyltransferase): enables, TAS PMID:9497323; IEA; IBA

Identifier: GO:0004372
Parent terms: is a hydroxymethyl-, formyl- and related transferase activity
